jaw flap
Danio rerio, ZFIN single-gene phenotypes, by affected structure or process

Surface structure that is a protrusion from the rostral end of the jaw, supported by the mandibular projection.

Identifier: ZFA:0005792
Synonyms: lateral projections lower jaw
Parent terms: is a surface structure
Aspect: zebrafish anatomy

Genes whose perturbation gives this phenotype (2):
- tp53 (tumor protein p53): (breeding tubercle decreased size) tp53<zdf1/zdf1>; um14Tg ZDB-PUB-140317-29
- tp63 (tumor protein p63): (breeding tubercle decreased size) tp63<hu2525/hu2525>; um14Tg ZDB-PUB-140317-29
